Organism: Bos taurus
Source: Gene Ontology annotations
Aspect: biological process
Evidence codes: IBA biological aspect of ancestor; IEA electronic annotation

Genes annotated directly (2):
- PML (PML nuclear body scaffold): involved in, IEA
- TNS1 (tensin 1): involved in, IBA

GO term: fibroblast migration
Cell migration that is accomplished by extension and retraction of a fibroblast pseudopodium. A fibroblast is a connective tissue cell which secretes an extracellular matrix rich in collagen and other macromolecules.
Identifier: GO:0010761
Synonyms: fibroblast cell migration
Parent terms: is a ameboidal-type cell migration
